Organism: Homo sapiens
Source: miEAA, NPInter mature

microRNAs (66):
- hsa-miR-1265
- hsa-miR-2116-3p
- hsa-miR-192-3p
- hsa-miR-449a
- hsa-miR-493-5p
- hsa-miR-4298
- hsa-miR-34c-3p
- hsa-miR-7-2-3p
- hsa-miR-3159
- hsa-miR-194-3p
- hsa-miR-1911-3p
- hsa-miR-224-3p
- hsa-miR-34b-3p
- hsa-miR-335-3p
- hsa-miR-1264
- hsa-miR-767-3p
- hsa-miR-586
- hsa-miR-218-2-3p
- hsa-miR-1267
- hsa-miR-485-3p
- hsa-miR-135b-3p
- hsa-miR-215-5p
- hsa-miR-377-3p
- hsa-miR-496
- hsa-miR-548m
- hsa-miR-922
- hsa-miR-202-3p
- hsa-miR-502-3p
- hsa-miR-622
- hsa-miR-379-3p
- hsa-miR-1302
- hsa-miR-15b-5p
- hsa-miR-574-3p
- hsa-miR-183-3p
- hsa-miR-4260
- hsa-miR-3192-5p
- hsa-miR-22-3p
- hsa-miR-9-5p
- hsa-miR-3121-3p
- hsa-miR-1272
- hsa-miR-182-3p
- hsa-miR-624-3p
- hsa-miR-155-3p
- hsa-miR-449c-3p
- hsa-miR-383-5p
- hsa-miR-449b-3p
- hsa-miR-4314
- hsa-miR-200a-3p
- hsa-miR-3145-3p
- hsa-miR-140-3p
- hsa-miR-522-3p
- hsa-miR-4291
- hsa-miR-1305
- hsa-miR-141-3p
- hsa-miR-4261
- hsa-miR-148a-3p
- hsa-miR-143-3p
- hsa-miR-545-3p
- hsa-miR-214-3p
- hsa-miR-1286
- hsa-miR-134-5p
- hsa-miR-1257
- hsa-miR-454-3p
- hsa-miR-34a-3p
- hsa-miR-761
- hsa-miR-542-3p

microRNA set: TAB2
